MTPN (Homo sapiens): relations recorded in curated interaction databases

MTPN interacts with AAR2 (BioGRID) [PMID 28515276]; ACSF3 (BioGRID) [PMID 33961781]; ADSL (BioGRID) [PMID 33961781]; AGR2 (BioGRID) [PMID 30575818]; AK2 (BioGRID) [PMID 31536960]; AK4 (BioGRID) [PMID 31536960]; AKTIP (IntAct) [PMID 19549727]; ALDH4A1 (BioGRID) [PMID 31536960]; ANXA1 (BioGRID) [PMID 31536960]; ARHGAP11B (IntAct/BioGRID) [PMID 32203420]; ARHGAP35 (IntAct/BioGRID) [PMID 32203420]; ARHGDIA (BioGRID) [PMID 24981860]; ATP6V1A (BioGRID) [PMID 22863883]; BOLA3 (BioGRID) [PMID 33961781]; BRD2 (BioGRID) [PMID 36736316]; CAPZA1 (HPRD) [PMID 12488317]; CAPZA2 (BioGRID) [PMID 33961781]; CAPZB (BioGRID/HPRD) [PMID 12488317, 33961781, 35271311]; CASP6 (BioGRID) [PMID 33961781]; CEP135 (IntAct/BioGRID) [PMID 26638075]; CEP164 (IntAct/BioGRID) [PMID 26638075]; CEP170 (IntAct/BioGRID) [PMID 26638075]; CEP290 (IntAct/BioGRID) [PMID 26638075]; CFTR (IntAct) [PMID 29924966, 36012204]; CLIC4 (BioGRID) [PMID 31536960].
MTPN interacts with CMAS (BioGRID) [PMID 33961781]; CNTRL (IntAct/BioGRID) [PMID 26638075]; CNTROB (IntAct/BioGRID) [PMID 26638075]; COA7 (BioGRID) [PMID 31536960]; COX4I1 (BioGRID) [PMID 31536960]; CRYZ (BioGRID) [PMID 31536960]; CSNK2A1 (BioGRID) [PMID 36736316]; CSNK2A2 (BioGRID) [PMID 36736316]; CSNK2A3 (BioGRID) [PMID 36736316]; CSTB (BioGRID) [PMID 24981860]; CTH (BioGRID) [PMID 33961781]; CYCS (BioGRID) [PMID 24981860]; CYRIB (BioGRID) [PMID 33961781]; DCTN1 (IntAct/BioGRID) [PMID 26638075]; DDTL (BioGRID) [PMID 24981860]; DDX59 (BioGRID) [PMID 33961781]; DGUOK (BioGRID) [PMID 31536960, 33961781]; DIS3 (BioGRID) [PMID 33961781]; DNAJA3 (BioGRID) [PMID 33957083]; DNAJB5 (BioGRID) [PMID 33957083]; DNAJC2 (BioGRID) [PMID 33961781]; DNAJC4 (BioGRID) [PMID 33957083]; DNPEP (BioGRID) [PMID 33961781]; DPY30 (BioGRID) [PMID 26344197]; DSTYK (IntAct/BioGRID) [PMID 17353931].
MTPN interacts with EFHD2 (BioGRID) [PMID 33961781]; ELAVL1 (BioGRID) [PMID 19322201]; EPB41 (IntAct) [PMID 17353931]; EZH2 (BioGRID) [PMID 36517590]; FAM120B (BioGRID) [PMID 33961781]; FARSB (BioGRID) [PMID 33961781]; FTO (BioGRID) [PMID 33961781]; FTSJ1 (IntAct) [PMID 17353931]; FXN (BioGRID) [PMID 31536960]; G3BP2 (BioGRID) [PMID 35271311]; GABARAPL2 (IntAct) [PMID 20562859]; GARS1 (BioGRID) [PMID 26344197]; GATD3 (BioGRID) [PMID 31536960]; GIMAP8 (BioGRID) [PMID 31536960]; GLDC (BioGRID) [PMID 33961781]; GLRX5 (BioGRID) [PMID 31536960]; GMPS (BioGRID) [PMID 33961781]; GNB1L (BioGRID) [PMID 33961781]; GSTP1 (BioGRID) [PMID 31536960]; GUK1 (BioGRID) [PMID 31536960]; HADH (BioGRID) [PMID 31536960]; HDHD3 (BioGRID) [PMID 33961781]; HIF1AN (IntAct/DIP) [PMID 17003112]; HINT1 (BioGRID) [PMID 31536960]; HLA-B (IntAct) [PMID 17353931].
MTPN interacts with HMCES (BioGRID) [PMID 33961781]; HNRNPH1 (BioGRID) [PMID 26760575]; HNRNPLL (BioGRID) [PMID 33961781]; HTRA4 (IntAct/BioGRID) [PMID 31470122]; IBA57 (BioGRID) [PMID 33961781]; IKBKE (IntAct) [PMID 17353931]; IKBKG (BioGRID) [PMID 33961781]; ISCA2 (BioGRID) [PMID 31536960]; KIF14 (BioGRID) [PMID 31586073]; KLHL42 (BioGRID) [PMID 33961781]; LACTB2 (BioGRID) [PMID 31536960]; LANCL2 (BioGRID) [PMID 33961781]; LAP3 (BioGRID) [PMID 31536960]; LRRC40 (BioGRID) [PMID 33961781]; MAP3K7 (IntAct/BioGRID) [PMID 32707033]; MAPK1 (IntAct/BioGRID) [PMID 20936779]; MAPT (IntAct) [PMID 35063084]; MCM2 (BioGRID) [PMID 25963833]; MCTS1 (BioGRID) [PMID 33961781]; MDH1 (BioGRID) [PMID 24981860]; METTL2B (BioGRID) [PMID 33961781]; MINDY3 (BioGRID) [PMID 33961781]; MPP2 (BioGRID) [PMID 33961781]; MPST (BioGRID) [PMID 31536960]; MSH3 (BioGRID) [PMID 33961781].
MTPN interacts with MSRB3 (BioGRID) [PMID 31536960]; MSX2 (BioGRID) [PMID 35356984]; MTAP (BioGRID) [PMID 22863883]; NAA40 (BioGRID) [PMID 33916271]; NADK2 (BioGRID) [PMID 33961781]; NFKB1 (BioGRID/HPRD) [PMID 11971907]; NPLOC4 (BioGRID) [PMID 22939629, 26344197]; NT5C3B (BioGRID) [PMID 33961781]; NUP35 (BioGRID) [PMID 32344865]; NUP93 (BioGRID) [PMID 26344197]; OTUB1 (IntAct/BioGRID) [PMID 26752685]; OXCT1 (BioGRID) [PMID 22863883]; PALLD (BioGRID) [PMID 33961781]; PBK (BioGRID) [PMID 33961781]; PDIA3 (BioGRID) [PMID 22863883]; PIH1D1 (BioGRID) [PMID 28515276]; PIP4K2A (BioGRID) [PMID 26344197]; PIP4K2C (BioGRID) [PMID 26344197]; PLCG1 (BioGRID) [PMID 33961781]; PLS1 (BioGRID) [PMID 33961781]; PMAIP1 (BioGRID) [PMID 32913203]; PMPCA (BioGRID) [PMID 31536960]; PNPO (BioGRID) [PMID 33961781]; PRDX6 (BioGRID) [PMID 31536960]; PRKAB1 (IntAct) [PMID 17353931].
MTPN interacts with PSAP (BioGRID) [PMID 31536960]; PTER (BioGRID) [PMID 33961781]; PTPN11 (BioGRID) [PMID 22863883, 33961781]; RAB11FIP5 (BioGRID) [PMID 31536960]; RAB1A (BioGRID) [PMID 22863883]; RBBP4 (BioGRID) [PMID 22863883]; RCC1 (BioGRID) [PMID 35831314]; RECQL (BioGRID) [PMID 33961781]; REL (BioGRID) [PMID 11971907]; RELA (BioGRID/HPRD) [PMID 11971907]; RIGI (BioGRID) [PMID 32513696]; RIPK4 (IntAct) [PMID 35914814]; RPS28 (BioGRID) [PMID 24981860]; SASS6 (IntAct/BioGRID) [PMID 26638075]; SCLY (BioGRID) [PMID 33961781]; SHC1 (BioGRID) [PMID 33961781]; SNX27 (BioGRID) [PMID 33961781]; SOD1 (IntAct/BioGRID) [PMID 29128334]; SPICE1 (IntAct/BioGRID) [PMID 26638075]; SPR (BioGRID) [PMID 31536960]; TBCA (BioGRID) [PMID 24981860]; TGOLN2 (BioGRID) [PMID 35696571]; THNSL1 (BioGRID) [PMID 33961781]; TIGAR (BioGRID) [PMID 33961781]; TMEM237 (IntAct/BioGRID) [PMID 26638075].
MTPN interacts with TNFRSF10D (IntAct) [PMID 17353931]; TRAF6 (IntAct) [PMID 17353931]; TRIM14 (BioGRID) [PMID 29053956]; TRIM24 (IntAct/BioGRID) [PMID 24981860]; TRIM67 (BioGRID) [PMID 36215168]; TXN (BioGRID) [PMID 31536960]; TXNDC12 (BioGRID) [PMID 31536960]; UBA1 (BioGRID) [PMID 26344197]; UBLCP1 (BioGRID) [PMID 33961781]; VHL (IntAct) [PMID 17353931]; ZC3HAV1L (BioGRID) [PMID 33961781]; ZNF131 (BioGRID) [PMID 26841866]; ZRANB1 (BioGRID) [PMID 35944360].